Organism: Homo sapiens
Source: DSigDB
Evidence: PubChem bioassay activity

Targets (4):
- ABCB1 (ATP binding cassette subfamily B member 1)
- AR (androgen receptor): AR Potency (uM) 0.721552 uM; Potency 0.7498 uM; Ratio Potency (uM) 1.19856 uM; Potency 1.693 uM
- TDP1 (tyrosyl-DNA phosphodiesterase 1): Potency 0.206 uM; Potency 0.2114 uM; Potency 0.2311 uM; Potency 0.2371 uM
- DRD3 (dopamine receptor D3)

Compound: Monensin sodium salt
